# TEZACAFTOR

Organism: Homo sapiens
Source: Probes & Drugs

Targets (4):
- CFTR (CF transmembrane conductance regulator): positive allosteric modulator, activator, positive modulator; biochemical pActivity 6.57; cellular pActivity 6.3; drug target
- HTR2A (5-hydroxytryptamine receptor 2A): cellular pActivity 4.8
- PDE4D (phosphodiesterase 4D): biochemical pActivity 5.06
- SCN5A (sodium voltage-gated channel alpha subunit 5): cellular pActivity 4.38
